# ML 786 dihydrochloride

Organism: Homo sapiens
Source: Probes & Drugs

Targets (10):
- RAF1 (Raf-1 proto-oncogene, serine/threonine kinase): biochemical pActivity 8.6; cellular pActivity 7.22
- MAPK14 (mitogen-activated protein kinase 14): biochemical pActivity 7.38
- LCK (LCK proto-oncogene, Src family tyrosine kinase): biochemical pActivity 6.77
- RET (ret proto-oncogene): biochemical pActivity 9.1
- EPHA2 (EPH receptor A2): biochemical pActivity 7.96
- KDR (kinase insert domain receptor): biochemical pActivity 8.21
- BRAF (B-Raf proto-oncogene, serine/threonine kinase): biochemical pActivity 8.68; cellular pActivity 7.25
- DDR2 (discoidin domain receptor tyrosine kinase 2): biochemical pActivity 8.15
- KCNH2 (potassium voltage-gated channel subfamily H member 2): biochemical pActivity 5.13
- EGFR (epidermal growth factor receptor): biochemical pActivity 6.72
